# primary pigmented nodular adrenocortical disease 1

Organism: Rattus norvegicus
Source: Rat Genome Database disease ontology annotations
Evidence codes: ISO sequence orthology

A primary pigmented nodular adrenocortical disease that has material basis in heterozygous mutation in the PRKAR1A gene on chromosome 17q24.2.

Genes annotated directly (2):
- Prkar1a (protein kinase cAMP-dependent type I regulatory subunit alpha): ISO from CTD; ISO from OMIM; ISO from ClinVar PMID:11115848
- Gnas (GNAS complex locus): ISO from ClinVar PMID:11784876

Identifier: DOID:0070546
Synonyms: adrenal Cushing syndrome, due to PPNAD1; Adrenocortical Nodular Dysplasia, Primary; Pigmented Micronodular Adrenocortical Disease, Primary, 1; PPNAD1
Parent terms: is a autosomal dominant disease; is a primary pigmented nodular adrenocortical disease
